# mmu-miR-6992-3p

Organism: Mus musculus
Source: DIANA-TarBase v9

Targets supported by HITS-CLIP (9):
- Galnt10 (polypeptide N-acetylgalactosaminyltransferase 10)
- Bmp2k (BMP2 inducible kinase)
- Rapgefl1 (Rap guanine nucleotide exchange factor (GEF)-like 1)
- Dyrk1a (dual-specificity tyrosine phosphorylation regulated kinase 1a)
- Sephs1 (selenophosphate synthetase 1)
- H2ax (H2A.X variant histone)
- Eloa (elongin A)
- Il6ra (interleukin 6 receptor, alpha)
- Trp53inp1 (transformation related protein 53 inducible nuclear protein 1)
